Organism: Homo sapiens
Source: Harmonizome
Gene-disease associations curated from genetic association studies

## carcinoma, basal cell; carcinoma, squamous cell; skin neoplasms; sunburn
disease cluster belonging to disease group cancer (Genetic Association Database)
Genes: CTLA4

## circulating levels of plasminogen activator inhibitor-1
disease cluster belonging to disease group other (Genetic Association Database)
Genes: ACE

## acth-secreting pituitary adenoma; adenoma
disease cluster belonging to disease group unknown (Genetic Association Database)
Genes: HDAC2

## abruptio placentae; fetal growth retardation; pre-eclampsia; thrombophilia
disease cluster belonging to disease group reproduction (Genetic Association Database)
Genes: F2, F5, MTHFR

## retinopathy, diabetic; diabetes, type 1
disease cluster belonging to disease group vision (Genetic Association Database)
Genes: HLA-DQB1, HLA-DRB1

## atrial septal defects; congenital heart defects; heart defects, congenital; heart septal defects, atrial; heart septal defects, ventricular; ventricular septal defects
disease cluster belonging to disease group cardiovascular (Genetic Association Database)
Genes: NKX2-5

## carcinoma; cervical neoplasm; papillomavirus infections; uterine cervical neoplasms
disease cluster belonging to disease group cancer (Genetic Association Database)
Genes: MDM2

## aspergillosis; hematologic neoplasms; lung diseases, fungal
disease cluster belonging to disease group cancer (Genetic Association Database)
Genes: IL1A, IL1B, IL1RN

## activated protein c resistance; peripheral vascular diseases; recurrence; thrombophilia
disease cluster belonging to disease group cardiovascular (Genetic Association Database)
Genes: F2, F5, PROC

## brain ischemia; hyperlipidemias; hypertension; intracranial arteriosclerosis; obesity
disease cluster belonging to disease group metabolic (Genetic Association Database)
Genes: SELP

## breast neoplasms; mammary neoplasms; menopause, premature
disease cluster belonging to disease group cancer (Genetic Association Database)
Genes: BRCA1

## amyloidosis; familial mediterranean fever; tuberculosis, pulmonary
disease cluster belonging to disease group metabolic (Genetic Association Database)
Genes: TLR2, TLR4

## anemia, sickle cell; beta thalassemia; beta-thalassemia; sickle cell anemia; thrombophilia
disease cluster belonging to disease group hematological (Genetic Association Database)
Genes: F2, F5, MTHFR

## bronchopulmonary dysplasia; infant, newborn, diseases
disease cluster belonging to disease group unknown (Genetic Association Database)
Genes: LTA, TNF

## cigarette smoking behavior and reward
disease cluster belonging to disease group chemdependency (Genetic Association Database)
Genes: DRD2, SLC6A3

## death, sudden, cardiac; long qt syndrome
disease cluster belonging to disease group unknown (Genetic Association Database)
Genes: KCNE1, KCNH2, NOS1AP

## progression of carotid atherosclerosis blood pressure and serum lipids
disease cluster belonging to disease group other (Genetic Association Database)
Genes: NPY

## beta cell autoimmunity
disease cluster belonging to disease group immune (Genetic Association Database)
Genes: CTLA4, HLA-DQB1, HLA-DRB1, INS

## communicable diseases; critical illness; sepsis; systemic infection
disease cluster belonging to disease group unknown (Genetic Association Database)
Genes: TLR2

## gastrointestinal cancer
disease cluster belonging to disease group cancer (Genetic Association Database)
Genes: CDH1, KIT, PDGFRA

## carcinoma, squamous cell; mouth neoplasms; squamous cell carcinoma; thrombophilia
disease cluster belonging to disease group cancer (Genetic Association Database)
Genes: F2, F5

## follicular lymphoma to diffuse large-cell lymphoma
disease cluster belonging to disease group cancer (Genetic Association Database)
Genes: BCL2

## leukemia, myeloid, acute; lymphoma, non-hodgkin; multiple myeloma; myelodysplastic syndromes
disease cluster belonging to disease group cancer (Genetic Association Database)
Genes: CEBPA

## small for gestational age infant
An abnormal restriction of fetal growth with fetal weight below the tenth percentile for gestational age. (Human Phenotype Ontology, HP_0001511)
Genes: F2

## renal cancer
A urinary system cancer that is located_in the kidney. (Human Disease Ontology, DOID_263)
Genes: ABCB1, VHL

## diabetes mellitus, type 2; diabetic retinopathy
disease cluster belonging to disease group metabolic (Genetic Association Database)
Genes: ADIPOQ, NOS3, SDS, SOD2, VEGFA

## aortic diseases; calcinosis; hyperlipoproteinemia type ii
disease cluster belonging to disease group cardiovascular (Genetic Association Database)
Genes: LDLR

## peripheral vascular diseases; postoperative complications; thromboembolism
disease cluster belonging to disease group cardiovascular (Genetic Association Database)
Genes: MTHFR

## arteriosclerosis; coronary artery disease; hypertension
disease cluster belonging to disease group cardiovascular (Genetic Association Database)
Genes: ADRB2

## triglycerides; insulin; obesity
disease cluster belonging to disease group metabolic (Genetic Association Database)
Genes: PTPRF


Collection: GAD Gene-Disease Associations
